Disease: primary coenzyme Q10 deficiency 3
Species: Homo sapiens
Database: Alliance of Genome Resources disease annotations
Description: A primary coenzyme Q10 deficiency that has material basis in an autosomal recessive mutation of the PDSS2 gene on chromosome 6q21.
Identifier: DOID:0070240
Synonyms: COQ10D3; PDSS2-related condition
Parent terms: is a coenzyme Q10 deficiency disease
Evidence codes: IAGP association of genotype and phenotype

Associated genes (1):
- PDSS2 (decaprenyl diphosphate synthase subunit 2): implicated, IAGP
